PMC10011543-41419 2023 5707 MOESM4 ESM.xlsx-genes With Unique SNP-F5-Thygro-r CIC-1n H-R CIC
Homo sapiens, Enrichr library Rummagene transcription factors

Study: PMC10011543
Set type: gene sets mined from supplementary tables of open-access papers
Resource: https://rummagene.com/

Genes (452):
BICRA DNAI2 SPTBN5 GYPE ABCA7 LCN15 PXDN OR2T12 PTBP3 MARVELD3 ACAD8 ULK3 DDX11L8 TICAM1 COL18A1 TXLNG MAN1C1 CAMTA1 ROBO4 SPATS2L SMUG1 DPP3 TERF1 TMEM237 DDX46
MYO1G MPP4 DCST2 COL4A2 AIPL1 PSPH DEAF1 PDGFRB FAM120A CPZ LYZL2 TMEM92 AP1B1 PROSER3 BCR CCDC74A OTUD7A PML CHRFAM7A GBP3 NKAIN3 COX7A1 MRPL2 RPRML RDH13
AGBL2 ATAD3A USH1C FBRSL1 FRG2C FPGS TRIB3 CTDSP2 DCHS1 ADGRB2 ARID3A PIGQ FHAD1 CLCNKA LY6E RPS6KA1 POLRMT CRIM1 MACF1 FGD2 TMCO4 CRAMP1 LMNA KRT84 EYA2
MYH1 UNC5B API5 PTP4A3 PKDCC SV2B AQP7B ADRB2 NAXE KRTAP4-7 PIK3CD SQSTM1 RIPK4 WDR38 MYCBPAP ADAMTSL4 ARHGAP23 TG GYPA CHD4 DCK DDX11 PABPC1 DHRS4L2 WRAP73
SIK1 ZC3H18 EMC1 ATPAF1 PABPC3 NSMF GYPB AKR7A2 CPT1A KIAA1549 NPHP4 SLC51B MORN1 SETX KCNAB2 TNS4 PLOD1 ITPR3 KLK10 PROSER2 CDC27 RIMBP2 HTR6 FAT3 ABCG4
KHNYN GAST ADGRL3 GTF3C5 GPR45 CTSF BPHL AMN NVL KRTAP4-11 ZFAT TPTE ZXDA ALPG PGM1 PTK7 TMC6 POLR2E TRAF3IP2 TMEM216 NINL PPIE BEGAIN THEM5 RANBP2
XRCC5 RNF39 TMEM41B MTFR1L MRGPRF DDX25 RASEF PCSK9 HIVEP3 SOWAHC NCOR2 FRG2 KRI1 TTYH2 ACAP3 DHRS4L1 AQP7 CYP2R1 IGFBP4 RCOR2 DOK7 DHRS4 CRISPLD2 KRT9 PDE2A
DDX12P FCER2 MUC2 SOX21 ELOA TMPRSS4 MYO15B ARHGEF18 ZNF282 HLA-DRB1 OR51G2 SNAI3 KRTAP4-12 EVPL FCN2 FN1 PKN3 ZXDB AK8 GBP1 TMEM80 AKR7A3 SRCIN1 IFITM2 GATA5
FRG2B RELB MUC3A MUC3B MAN1A1 MMP25 MAN1B1 RELT COL9A2 HLA-DQB1 SUPT6H KIAA1217 RNF213 TOR4A KRT36 SLC22A4 OR2T33 CD81 MMEL1 RPL18 TMEM181 ARMC12 CEP170B SRSF4 IER3
BPIFB1 FSCN2 KIRREL3 RRP1 ATOX1 DAP LRRFIP2 KGD4 RBM19 SPATS1 PLCH2 AP2A2 ATP4B WRNIP1 INCENP PACSIN1 CPNE7 ASPG CCDC88C KIFC3 HLA-DRB5 PRPH TMA16 PPAT PTPRU
SH3KBP1 ATG9B SNED1 AGBL1 SLC45A1 CASZ1 GATB CBFA2T3 CDC37L1 SLC1A1 DFFB FBLN7 ALPP LYZL1 KLHDC7A MUC5B ALPL MAPT HDAC4 RPTOR RBFOX3 ZP1 DNAH17 BAG6 FARP1
TRMU ZSWIM2 EXOC7 KRT85 CTPS1 MUC17 PLA2G2A PIM3 IQSEC3 SPACA3 KCNIP1 MACROD1 RALGDS CPSF1 DUSP22 ALPI EXOC3 PADI6 UCP3 ABCC4 TNXA RNF126 GBP2 TRIM62 CDK7
RAB3IL1 MRPL23 TH RRP8 FCN1 CD2AP EPHA10 MYOM3 FAM234A ALKBH8 TNXB EPHB1 MMP17 CRB2 HAUS6 PANK4 ARHGEF10L CHD5 IFITM3 SLC66A1 CARNS1 GSPT1 CUL9 MAB21L4 MRGPRX4
COL5A1 CSPG4 RGL3 TXLNB DISP3 P4HB DKK3 TRAPPC9 AHNAK2 ATXN3 CACNA2D4 MXRA7 ATP6V1B1 CLCNKB DAB2IP FAM184B TRIM63 DHRS13 MEGF11 PDE5A LTBR SLC26A8 SLC6A6 TRAP1 HTRA1
STKLD1 PTMA PRX SPAG9 SEPTIN9 CEP89 NAV2 MYO7A ANGPTL7 PPME1 ADAMTS1 WDFY4 ATAD3C NKX2-2 TMEM221 MAPK14 DIS3L2 CRACR2B NPSR1 PGM2L1 FLT3LG PTGS1 NEU4 LAMA5 UBR3
VWA5B1 NOC2L IL27 HLA-DRB3 OR2T8 DBH UNC80 NTAN1 CAVIN2 KCNT1 SLC1A2 ATG2A ZFYVE19 SASH1 STK32C FERMT2 ATAD3B IL18BP DNPEP REPIN1 MRGPRX3 EVA1C TNS1 SH3BP1 AGRN
COL6A1 SDK1 CHRNA7 SLC2A10 AQP7P3 WDTC1 KRTAP4-6 HAP1 SLC22A6 OBSCN AXDND1 UAP1L1 CERS4 AKR7L ASTN2 TMEM61 AADACL3 IFITM10 SPINK2 ITFG2 SCAF1 ZNF575 ABCG8 ABCA4 SPPL2B
SETD6 HEG1 CELF3 MRGPRX2 CCDC74B UROC1 HLA-DQB2 ITGAV EXOC4 CDHR1 NRP2 COL12A1 TRH HLA-DRB4 ATOH8 C2 CASP9 TPTE2 CDPF1 UNC5CL ZNF12 MARCO PSD3 MUC5AC ITGA9
CSMD2 TNFRSF25
